Set: regulation of mitochondrial fission
Species: Homo sapiens
Database: Harmonizome dataset GO Biological Process Annotations 2023
Description: Any process that modulates the rate, frequency or extent of mitochondrial fission. Mitochondrial fission is the division of a mitochondrion within a cell to form two or more separate mitochondrial compartments. (Gene Ontology, GO_0090140)
Link: http://amigo.geneontology.org/amigo/term/GO_0090140
Set type: biological process
Association: gene-biological process associations from curated gene annotations
Measurement: association by literature curation

Genes (28):
- MYO19 (myosin XIX)
- SPIRE1 (spire type actin nucleation factor 1)
- PRKN (parkin RBR E3 ubiquitin protein ligase)
- MCU (mitochondrial calcium uniporter)
- PPARG (peroxisome proliferator activated receptor gamma)
- PINK1 (PTEN induced kinase 1)
- DCN (decorin)
- BNIP3 (BCL2 interacting protein 3)
- RALA (RAS like proto-oncogene A)
- CYRIB (CYFIP related Rac1 interactor B)
- DDHD1 (DDHD domain containing 1)
- MARCHF5 (membrane associated ring-CH-type finger 5)
- C11orf65 (chromosome 11 open reading frame 65)
- KDR (kinase insert domain receptor)
- LRRK2 (leucine rich repeat kinase 2)
- MFF (mitochondrial fission factor)
- FIS1 (fission, mitochondrial 1)
- MIEF1 (mitochondrial elongation factor 1)
- DNM1L (dynamin 1L)
- STAT2 (signal transducer and activator of transcription 2)
- VPS35 (VPS35 retromer complex component)
- PGAM5 (PGAM family member 5, mitochondrial serine/threonine protein phosphatase)
- MUL1 (mitochondrial E3 ubiquitin protein ligase 1)
- RALBP1 (ralA binding protein 1)
- INF2 (inverted formin 2)
- MAPT (microtubule associated protein tau)
- MIEF2 (mitochondrial elongation factor 2)
- AURKA (aurora kinase A)
